microRNA set: positive regulation of platelet activation (GO:0010572)
Species: Rattus norvegicus
Database: miEAA, GO Annotations indirect mature

microRNAs (3):
rno-miR-27a-3p rno-miR-199a-5p rno-miR-181c-5p
